mesoderm morphogenesis
Homo sapiens, miEAA, miRPathDB GO Biological process mature

microRNAs (17):
- hsa-miR-29a-3p
- hsa-miR-186-5p
- hsa-miR-206
- hsa-miR-145-5p
- hsa-miR-2277-5p
- hsa-miR-219a-5p
- hsa-miR-486-3p
- hsa-miR-26a-5p
- hsa-miR-605-3p
- hsa-miR-34a-5p
- hsa-miR-199a-5p
- hsa-miR-200a-3p
- hsa-miR-128-1-5p
- hsa-miR-22-3p
- hsa-miR-323a-3p
- hsa-miR-4746-5p
- hsa-miR-204-5p
